GOBP_POSITIVE_REGULATION_OF_PEPTIDYL_TYROSINE_PHOSPHORYLATION
Mus musculus, MSigDB 2026.2.Mm, GO biological process

positive regulation of peptidyl-tyrosine phosphorylation

Exact source: GO:0050731

Members (106):
Abi1 Abi2 Abi3 Adipoq Adnp Angpt1 Angpt4 Areg Arhgef2 Arl2bp Arrb2 Bank1 Cass4 Cck Cd24a Cd3e Cd4 Cd80 Clec7a Cntf Cntn1 Csf1r Cspg4 Ctf1 Ctnnd1
Dok7 Dvl2 Egf Ehd4 Erbb4 Fcer1a Fgf10 Fgf7 Fgf8 Fgfr3 Fyn Hbegf Hes1 Hpx Hsph1 Htr2a Icam1 Ifng Ighe Ighm Il11 Il12a Il13 Il13ra1 Il15
Il18 Il2 Il21 Il3 Il31ra Il4 Il4ra Il5 Il6 Ins2 Iqgap1 Isl1 Itgb1 Jak2 Kit Kitl Lck Lif Lilra5 Lrrk1 Mlst8 Mtor Musk Nedd9 Nod2
Nrg1 Osm Parp14 Parp9 Pdgfra Pecam1 Pibf1 Plpp3 Ptprz1 Reln Rictor Ripk2 Sh2d1b1 Sh2d1b2 Src Srcin1 Syk Tgfa Thbs4 Tlr4 Tnfrsf14 Tnfrsf18 Tnfsf18 Tnk2 Tspan9
Unc119 Vegfa Vegfb Vegfc Wnt3a Yes1
